Organism: Arabidopsis thaliana
Source: Plant Cistrome DAP-seq (O'Malley et al. 2016)
Assay: DAP-seq on native, methylated leaf genomic DNA
Peaks: 2765
Target rule: peak summit from 1,000 bp upstream to 200 bp downstream of the gene start

Genes with a peak near their start (847):
3BETAHSD/D1, ABCA3, ABCA6, ABCA7, ABCA8, ABCB17, ABCB3, ABCC10, ABCG35, ABCI16, ABCI9, ACHT3, ACR8, AGL83, AGL86, AIG1, AIP3, AIRP1, AIRP2, AKR4C8, AL7, ALDH3H1, ANAC087, ANNAT4, ANX2,
AO1, AOX1B, APK2A, APX3, ARI12, ARO1, ASL1, ASN3, AT1G01170, AT1G01180, AT1G01390, AT1G01453, AT1G02540, AT1G02550, AT1G02670, AT1G03670, AT1G03990, AT1G04340, AT1G04380, AT1G05340, AT1G05670, AT1G05990, AT1G06148, AT1G06923, AT1G07190,
AT1G08040, AT1G08125, AT1G08790, AT1G09176, AT1G10320, AT1G11240, AT1G11510, AT1G11520, AT1G11630, AT1G11640, AT1G11860, AT1G12850, AT1G12855, AT1G13160, AT1G13640, AT1G13750, AT1G13755, AT1G15860, AT1G16560, AT1G16770, AT1G16905, AT1G18960, AT1G20520, AT1G20820, AT1G20920,
AT1G21140, AT1G21350, AT1G21528, AT1G22660, AT1G22885, AT1G23040, AT1G23510, AT1G23520, AT1G23530, AT1G23560, AT1G23830, AT1G24420, AT1G25530, AT1G26390, AT1G26400, AT1G26430, AT1G26650, AT1G26970, AT1G27050, AT1G27700, AT1G27990, AT1G28040, AT1G28700, AT1G29020, AT1G29025,
AT1G29100, AT1G29640, AT1G29720, AT1G30755, AT1G30757, AT1G30910, AT1G31550, AT1G31720, AT1G32250, AT1G32470, AT1G32910, AT1G33530, AT1G33670, AT1G34050, AT1G34490, AT1G34520, AT1G34575, AT1G42980, AT1G47280, AT1G48400, AT1G48510, AT1G48970, AT1G49110, AT1G49390, AT1G49610,
AT1G49900, AT1G50070, AT1G50870, AT1G53550, AT1G53560, AT1G53625, AT1G53815, AT1G53820, AT1G53930, AT1G54220, AT1G55240, AT1G56400, AT1G57565, AT1G58037, AT1G58120, AT1G58122, AT1G60370, AT1G60505, AT1G60750, AT1G61420, AT1G61440, AT1G61450, AT1G61470, AT1G61610, AT1G61880,
AT1G62170, AT1G62520, AT1G62981, AT1G63530, AT1G64010, AT1G64020, AT1G65130, AT1G65140, AT1G65170, AT1G66130, AT1G66920, AT1G66940, AT1G67000, AT1G67020, AT1G67855, AT1G67856, AT1G68526, AT1G69630, AT1G69710, AT1G70030, AT1G70380, AT1G72290, AT1G73340, AT1G75090, AT1G76892,
AT1G77480, AT1G78720, AT1G78820, AT1G78940, AT1G78990, AT1G80150, AT1G80230, AT1G80320, AT1G80450, AT2G01023, AT2G01580, AT2G02410, AT2G02890, AT2G02900, AT2G02970, AT2G03610, AT2G05330, AT2G06908, AT2G07687, AT2G14110, AT2G14500, AT2G15325, AT2G15640, AT2G17740, AT2G18193,
AT2G18330, AT2G18360, AT2G18370, AT2G18860, AT2G19410, AT2G19920, AT2G20760, AT2G20805, AT2G20970, AT2G21760, AT2G22650, AT2G22660, AT2G23400, AT2G26490, AT2G27670, AT2G29040, AT2G29300, AT2G29360, AT2G29780, AT2G29870, AT2G29930, AT2G30505, AT2G31410, AT2G32050, AT2G32070,
AT2G32130, AT2G32600, AT2G33090, AT2G33300, AT2G33710, AT2G33855, AT2G34030, AT2G34380, AT2G34890, AT2G35430, AT2G36200, AT2G37660, AT2G37870, AT2G38790, AT2G40450, AT2G40990, AT2G41150, AT2G41170, AT2G41415, AT2G42370, AT2G42520, AT2G42900, AT2G42910, AT2G43018, AT2G43700,
AT2G43960, AT2G44360, AT2G44390, AT2G44400, AT2G46170, AT2G47560, AT2G47880, AT3G01190, AT3G01202, AT3G01430, AT3G02590, AT3G02670, AT3G03405, AT3G03510, AT3G04150, AT3G04200, AT3G04330, AT3G04590, AT3G04600, AT3G05350, AT3G06220, AT3G06780, AT3G06880, AT3G06890, AT3G07570,
AT3G08670, AT3G09162, AT3G09850, AT3G09860, AT3G10320, AT3G10580, AT3G10986, AT3G11385, AT3G11560, AT3G11770, AT3G12420, AT3G12540, AT3G12850, AT3G13010, AT3G14855, AT3G15040, AT3G15290, AT3G15534, AT3G15690, AT3G15770, AT3G15960, AT3G16350, AT3G16510, AT3G16851, AT3G17530,
AT3G18120, AT3G18670, AT3G18680, AT3G19235, AT3G19508, AT3G19615, AT3G19790, AT3G20200, AT3G20220, AT3G20850, AT3G21338, AT3G21570, AT3G21781, AT3G21790, AT3G23350, AT3G24250, AT3G26140, AT3G26490, AT3G27860, AT3G28510, AT3G28570, AT3G28610, AT3G41761, AT3G43750, AT3G44006,
AT3G44620, AT3G45390, AT3G45760, AT3G46050, AT3G46668, AT3G46800, AT3G46890, AT3G46901, AT3G47180, AT3G47660, AT3G48020, AT3G48450, AT3G49051, AT3G49305, AT3G50751, AT3G50910, AT3G51120, AT3G51320, AT3G51325, AT3G51360, AT3G51670, AT3G53490, AT3G53550, AT3G53940, AT3G55890,
AT3G56350, AT3G56360, AT3G56510, AT3G57850, AT3G57950, AT3G57958, AT3G57960, AT3G58020, AT3G58210, AT3G58250, AT3G58820, AT3G58877, AT3G59110, AT3G59240, AT3G59840, AT3G60050, AT3G60110, AT3G60560, AT3G61290, AT3G61300, AT3G63290, AT3G63360, AT4G00560, AT4G00780, AT4G02870,
AT4G03290, AT4G04980, AT4G05240, AT4G05260, AT4G05265, AT4G05270, AT4G05494, AT4G05540, AT4G08730, AT4G08740, AT4G09100, AT4G09120, AT4G09130, AT4G09300, AT4G09440, AT4G09940, AT4G09970, AT4G10507, AT4G10820, AT4G11680, AT4G11690, AT4G11700, AT4G11910, AT4G12065, AT4G13840,
AT4G14225, AT4G14530, AT4G15040, AT4G16050, AT4G16720, AT4G16745, AT4G17210, AT4G17260, AT4G17713, AT4G17765, AT4G18080, AT4G18100, AT4G18920, AT4G19580, AT4G20100, AT4G21260, AT4G24440, AT4G25070, AT4G25920, AT4G28330, AT4G28430, AT4G28460, AT4G29030, AT4G29710, AT4G30030,
AT4G30050, AT4G30240, AT4G30310, AT4G30872, AT4G31070, AT4G31330, AT4G31460, AT4G31620, AT4G32785, AT4G32790, AT4G32924, AT4G32930, AT4G33150, AT4G33860, AT4G33970, AT4G34930, AT4G35025, AT4G35030, AT4G35670, AT4G35850, AT4G36052, AT4G36420, AT4G36610, AT4G36790, AT4G37409,
AT4G37710, AT4G38540, AT4G38552, AT4G38560, AT4G38870, AT4G39345, AT4G39530, AT4G39670, AT5G02180, AT5G02385, AT5G03450, AT5G03452, AT5G04000, AT5G05750, AT5G05880, AT5G06750, AT5G06755, AT5G07600, AT5G07610, AT5G08500, AT5G09560, AT5G09770, AT5G10340, AT5G10660, AT5G11620,
AT5G13380, AT5G13810, AT5G14602, AT5G14890, AT5G14990, AT5G15570, AT5G16420, AT5G16920, AT5G18030, AT5G18420, AT5G18850, AT5G18910, AT5G18920, AT5G19870, AT5G20885, AT5G22190, AT5G24879, AT5G24880, AT5G24940, AT5G25320, AT5G25420, AT5G25430, AT5G25470, AT5G25560, AT5G26100,
AT5G26114, AT5G26300, AT5G28320, AT5G33370, AT5G35631, AT5G35640, AT5G35660, AT5G37050, AT5G37140, AT5G37210, AT5G37220, AT5G37320, AT5G38386, AT5G38610, AT5G39390, AT5G42050, AT5G42203, AT5G42410, AT5G42490, AT5G42850, AT5G43520, AT5G44345, AT5G44375, AT5G44550, AT5G44960,
AT5G46105, AT5G46490, AT5G48510, AT5G48690, AT5G48710, AT5G49350, AT5G51110, AT5G51260, AT5G52270, AT5G52420, AT5G52780, AT5G53592, AT5G53635, AT5G53770, AT5G53960, AT5G54062, AT5G54130, AT5G54375, AT5G55055, AT5G55060, AT5G55840, AT5G57080, AT5G57345, AT5G57510, AT5G57730,
AT5G58412, AT5G59540, AT5G60060, AT5G60070, AT5G60080, AT5G60520, AT5G61630, AT5G61890, AT5G63690, AT5G64110, AT5G65130, AT5G66070, AT5G67410, AT5G67540, AT5G67640, ATL1F, BAG2, BAM2, BCS1, BG3, BGAL17, BGLU46, BHLH100, BHLH101, BIP3,
BLH11, BOR5, BPS3, BRH1, BUB3.2, BZIP49, CBSX3, CCD8, CCL, CDA1, CDC25, CDKC;1, CEN2, CHI, ChiC, CID13, CIPK17, CKL13, CKS, CLE10, CLE9, CLL1, CLPC1, CLPR4, CNGC15,
CNGC16, COBL10, CPK29, CRD1, CRF8, CRK13, CRK16, CRK36, CRR3, CSLB01, CYCA3;3, CYP704B1, CYP710A1, CYP711A1, CYP718, CYP71B9, CYP72A7, CYP76C2, CYP86C2, CYP86C3, CYP86C4, CYP96A5, DAZ2, DBR1, DEG3,
DES-1-LIKE, DLAH, DPD1, DPE1, DRP4A, DRT112, EBS3, EC1.2, EDA1, EIR1, EMB1270, EMB2423, emb2731, EMB2758, EMF1, ERL1, ERO1, ESP, EXPA10, EXPA8, FAP3, FEI2, FHY1, FIP2, FLS5,
G3Pp2, GAD5, GATA23, GCL2, GFAT, GGP3, GGPS3, GH9B16, GL2, GLN1;4, GLTP1, GNA1, GS1, GSTF12, GSTF7, GSTU14, GSTU2, GSTU7, GTE3, HA8, HB16, HB2, HCD1, HCF173, HDG7,
HEMB1, hemf2, HGO, HIR2, HLS1, HO4, HR4, IAA18, IAA29, ICK1, IDH-IV, ILL5, KLCR1, KPL, LCR38, LCR54, LCR76, LTL1, MAP1B, MAP2B, MAP65-2, MAP65-9, MBD8, MCD1, MEB1,
MEE69, MGD1, MIF3, MIOX2, MIR156h, MIR164a, MIR172d, MIR822, MIR847, MKK8, ML3, MYB120, MYB14, MYB16, MYB85, NAC001, NAC010, NAC024, NAC083, NAT7, NF-YB3, NF-YB5, NFD4, NHL25, NIC2,
NIC3, NMNAT, NMT1, NOXY2, NRT1.7, NTL, NUDT10, OBP4, OFP17, OFP4, OPT5, OTP86, p24beta2, PAB1, PAO2, PAP1, PAP28, PARVUS, PDE337, PDK1, PDLP8, PERK11, PERK14, PHB5, PHOT1,
PIPK11, PLSP1, PMSR1, PMT1, PPa5, PPH, PPR336, PRK, PSAH2, PSD2, PSF2, PTEN1, PUB15, PUM22, PUP6, PWD, PYD4, PYL3, QUA1, RALFL19, RALFL20, RALFL32, RBOHB, RBP45B, RCAR1,
RD19, RFC1, RIC5, RKD4, RLM1, RLP20, RLP30, RLP36, RLP50, RLP55, ROPGEF8, ROPGEF9, RPN12b, RPS17, RR20, SAL2, SAP7, SARA1A, scpl29, SDH1-2, SEC15A, SGR2, SHH1, SK13, SK19,
SK21, SK42, SKIP1, SKS1, SLG1, SLK2, SmD3, SPPL5, SRP2, STN7, STP6, SVL4, SYP112, SYP131, TAPX, TASIR-ARF, TDX, TET14, THH1, TIM17-1, TPR13, TPS02, TSD2, TUB4, U2.3,
U3D, U6-29, UBP18, UGLYAH, UGT74B1, UGT76C1, UGT76E12, UMAMIT25, UNE14, UXS3, VSP1, VSR7, WAK3, WAK5, WIH3, WOX10, WRKY75, XIE, XTH19, YKT61, YSL2, YUC10

Regulon: NAC6 binding targets
Family: NAC
Product: NAC domain containing protein 6
GEO sample: GSM1925570
